# large ribosomal subunit rRNA binding

Organism: Candida albicans SC5314
Source: Gene Ontology annotations
Aspect: molecular function
Evidence codes: IBA biological aspect of ancestor

Binding to large ribosomal subunit RNA (LSU rRNA), a constituent of the large ribosomal subunit. In S. cerevisiae, this is the 25S rRNA.

Genes annotated directly: enables, IBA (5):
RPP0, RPL12, MRPL19, CAALFM_C500130CA, RPL23A

Identifier: GO:0070180
Synonyms: 25S rRNA binding; LSU rRNA binding
Parent terms: is a rRNA binding
